Organism: Mus musculus
Source: miEAA, miRTarBase mature

microRNAs (7):
mmu-miR-181a-5p, mmu-miR-467f, mmu-miR-466f-3p, mmu-miR-669f-3p, mmu-miR-126a-3p, mmu-miR-338-5p, mmu-miR-30e-5p

microRNA set: Adam9
